# geschmacksstreifen

Organism: Mus musculus
Source: Alliance of Genome Resources curated wild-type expression
Aspect: anatomical structure

Genes expressed here (1):
- Gnat3 (G protein subunit alpha transducin 3): (TS28, immunohistochemistry) PMID:18465790

Identifier: EMAPA:38189
Parent terms: part of secondary palate
